# copper ion binding

Organism: Aspergillus nidulans FGSC A4
Source: Gene Ontology annotations
Aspect: molecular function
Evidence codes: IBA biological aspect of ancestor; IEA electronic annotation

Binding to a copper (Cu) ion.

Genes annotated directly (2):
- ANIA_03117 (putative copper resistance-associated P-type ATPase): enables, IBA
- ANIA_00017 (copper homeostasis protein CutC): enables, IBA

Genes annotated directly: enables, IEA (13):
ANIA_00878, ANIA_00901, ANIA_04842, ANIA_04863, ANIA_05397, ANIA_06297, ANIA_06830, ANIA_07389, ANIA_08581, ANIA_09170, ANIA_10178, ANID_20019, yA

Genes annotated directly: enables, IBA; IEA (10):
- ANIA_01924 (copper fist DNA-binding domain-containing protein)
- sodA
- ANIA_08454 (uncharacterized protein)
- mac1 (putative copper-activated transcription factor GRISEA)
- ANIA_01586 (amine oxidase)
- ANIA_06045 (copper chaperone CCS1)
- ANIA_02532 (copper amine oxidase)
- ANIA_07641 (peroxisomal copper amine oxidase)
- ANIA_05690 (amine oxidase)
- ctpA (protein ygA)

Identifier: GO:0005507
Synonyms: copper binding
Parent terms: is a transition metal ion binding
Child terms with annotated genes: cuprous ion binding (1)
